Organism: Sus scrofa
Source: miEAA, miRBase Seed family mature

microRNAs (1):
- ssc-miR-9805-3p

microRNA set: CCAGGGU
